Organism: Aspergillus nidulans FGSC A4
Source: Gene Ontology annotations
Aspect: cellular component
Evidence codes: IBA biological aspect of ancestor; IEA electronic annotation

Genes annotated directly (4):
- ANIA_00634 (ADP-ribosylation factor family protein): located in, IEA
- pre6 (proteasome core particle subunit alpha 4): located in, IEA
- bfr1 (putative nuclear segregation protein (Bfr1)): is active in, IBA
- npl4 (nuclear protein localization protein 4): located in, IEA

Further genes annotated to more specific terms (243):
bst1, swf1, gpi10, ANIA_07302, erg4A, ANIA_00871, ANIA_06528, ANIA_07472, ANIA_06592, ANIA_04373, ANIA_05347, cds1, pbn1, pre1, ANIA_08117, lcb2, mdm12, gpi14, ANIA_04683, pmt2, ANIA_01783, ANIA_06973, ANIA_10877, ANIA_10118, ANIA_00981,
ANIA_04966, ANIA_02830, ANIA_08896, ANIA_01968, hrdA, sec31, ANIA_11226, ANIA_11133, ANIA_05743, ANIA_10701, ANIA_02069, ANIA_07426, ANIA_04747, ANIA_08907, ANIA_02688, ANIA_05684, ANIA_05624, ANIA_07338, get1, erv25, ANIA_04235, ANIA_06589, ANIA_00834, ANIA_01510, sar1,
ANIA_11127, ANIA_11072, ANIA_09149, cdc48, erf2, ANIA_05152, ANIA_10261, sey1, ANIA_08324, ANIA_06874, mcd4, clxA, ANIA_02738, sec16, ANIA_07336, ANIA_00918, ANIA_10241, ANIA_00650, ANIA_08258, ANIA_09529, ANIA_05346, ANIA_05011, ANIA_09460, ANIA_04726, ANIA_05788,
yos9, ANIA_04208, dscA, pmt1, ANIA_01442, ANIA_05725, ANIA_01989, sec11, sfh5, ANIA_05736, ANIA_05000, las21, ANIA_00521, ANIA_00329, vma21, ANIA_04406, ANIA_04947, ANIA_06986, ANIA_01593, ANIA_06159, cprA, ANIA_05888, ANIA_04754, ANIA_06506, gpi16,
ANIA_05819, tsc10, ANIA_04287, ANIA_01973, ANIA_05194, ANIA_01683, ANIA_07425, ANIA_04508, ANIA_04441, ANIA_03249, PIG-S, ANIA_05838, ANIA_01161, gup1, ANIA_07715, ANIA_06162, ANIA_03826, ANIA_01653, ANIA_05404, ANIA_05900, erg4, ANIA_05585, mmm1, ANIA_07650, ANIA_05951,
alg8, ANIA_11231, ANIA_01933, erg24B, ANIA_03841, sec13, ANIA_03080, ANIA_03638, ANIA_05127, alg10, ANIA_04528, ANIA_04071, ANIA_03948, rot1, ANIA_01771, ANIA_09275, ANIA_08290, svf1, yop1, ANIA_03043, ANIA_04031, ANIA_02757, ANIA_07571, ANIA_02215, ANIA_10247,
ANIA_06627, ANIA_10367, ANIA_06307, erg2, glfB, ANIA_07926, ANIA_04135, ANIA_00910, ANIA_03588, AN5861, ANIA_01525, gwt1, ANIA_05850, ANIA_05862, atg9, smp3, ANIA_02197, hmg1, ANIA_01526, ANIA_00417, ANIA_06433, ANIA_05195, ANIA_11123, erg9, ANIA_07673,
atg2, pigc, ANIA_06610, erg1, ANIA_04728, ANIA_01076, alg3, ANIA_02056, ANIA_04836, cwh41, ANIA_00405, ANIA_10984, ANIA_08878, ANIA_03139, ANIA_04036, choA, SCS3, ANIA_02333, ANIA_04045, ANIA_00949, ANIA_00315, ANIA_00819, gmt2, ANIA_08488, ANIA_05868,
sec23, ANIA_06992, ANIA_10779, ANIA_11234, ANIA_01382, pmt4, ANIA_03190, ANIA_01455, ANIA_07721, hut1, ANIA_06269, ANIA_04864, ANIA_06136, ANIA_04589, ANIA_04465, choC, gmt1, ANIA_00810, ANIA_10647, ANIA_06628, ANIA_03177, ANIA_09214, nte1, ANIA_02404, ANIA_01845,
ANIA_01133, ANIA_01531, ANIA_07679, pfa4, ANIA_10439, chs7, ANIA_11019, ANIA_07575, ANIA_10604, ANIA_06286, sur2, ANIA_04663, sec24, ANIA_02140, ANIA_10452, ANIA_00636, ANIA_06731, ANIA_06435

GO term: nuclear outer membrane-endoplasmic reticulum membrane network
The continuous network of membranes encompassing the nuclear outer membrane and the endoplasmic reticulum membrane.
Identifier: GO:0042175
Synonyms: nuclear membrane-endoplasmic reticulum continuum; nuclear membrane-ER network
Parent terms: is a membrane; part of endomembrane system
Child terms with annotated genes: nuclear outer membrane (2); endoplasmic reticulum membrane (242); Nem1-Spo7 phosphatase complex (1)
